Organism: Rattus norvegicus
Source: Gene Ontology annotations
Aspect: biological process
Evidence codes: IEA electronic annotation; ISO sequence orthology; ISS sequence or structural similarity

Genes annotated directly (4):
- Top3a (DNA topoisomerase III alpha): involved in, IEA; ISO
- Cenatac (centrosomal AT-AC splicing factor): involved in, IEA; ISO
- Recql5 (RecQ like helicase 5): involved in, ISS; ISO
- Smarcad1 (SNF2 related chromatin remodeling ATPase with DExD box 1): involved in, ISS; IEA; ISO

Further genes annotated to more specific terms (8):
- Dis3l2 (DIS3-like 3'-5' exoribonuclease 2)
- M1ap (meiosis 1 associated protein)
- Ncapd3 (non-SMC condensin II complex, subunit D3)
- Ncaph (non-SMC condensin I complex, subunit H)
- Ncaph2 (non-SMC condensin II complex, subunit H2)
- Ppp2r1a (protein phosphatase 2 scaffold subunit A alpha)
- Tex14 (testis expressed 14, intercellular bridge forming factor)
- Wapl (WAPL cohesin release factor)

GO term: chromosome separation
The cell cycle process in which paired chromosomes are detached from each other. Chromosome separation begins with the release of cohesin complexes from chromosomes; in budding yeast, this includes the cleavage of cohesin complexes along the chromosome arms, followed by the separation of the centromeric regions. Chromosome separation also includes formation of chromatid axes mediated by condensins, and ends with the disentangling of inter-sister catenation catalyzed by topoisomerase II (topo II).
Identifier: GO:0051304
Parent terms: is a cell cycle process; part of chromosome segregation
Child terms with annotated genes: mitotic sister chromatid separation (4); meiotic chromosome separation (5)
